primary autosomal recessive microcephaly 2 with or without cortical malformations
Drosophila melanogaster, Alliance of Genome Resources disease annotations

A primary autosomal recessive microcephaly that has material basis in homozygous or compound heterozygous mutation in the WDR62 gene on chromosome 19q13.

Identifier: DOID:0070293
Synonyms: MCPH2; primary autosomal recessive microcephaly 2; primary microcephaly 2 with or without cortical malformations; primary microcephaly type 2
Parent terms: is a autosomal recessive primary microcephaly
Evidence codes: IEA electronic annotation

Associated genes (1):
- Wdr62 (WD repeat domain 62): implicated via orthology, IEA based on WDR62 (Hsa), Wdr62 (Mmu) | implicated, CEA (P{NIG.7337R}unspecified) PMID:28625535; CEA (Df(2L)Exel8005|Wdr62<Δ2a>) PMID:26804909; CEA (Df(2L)Exel8005|Wdr62<Δ3-9>) PMID:26804909; 1 more
